prothoracic tarsal segment 3
Drosophila melanogaster, Alliance of Genome Resources curated wild-type expression

Third tarsal segment of the prothoracic leg. Proximally it articulates with the tarsal segment 2, and distally with the fourth tarsal segment.

Identifier: FBbt:00004672
Synonyms: T1 tarsal segment 3
Parent terms: is a tarsal segment 3; is a prothoracic tarsal segment

Genes expressed here (9):
- CheA29a (Chemosensory protein A 29a): (adult stage, RNA in situ) PMID:11904775
- CheB42a (Chemosensory protein B 42a): (adult stage, RNA in situ) PMID:11904775; (adult stage, in situ reporter) PMID:11904775
- dsx (doublesex): (adult stage, in situ reporter) PMID:20454565
- Gr5a (Gustatory receptor 5a): (adult stage, in situ reporter) PMID:24849350
- Gr61a (Gustatory receptor 61a): (adult stage, in situ reporter) PMID:24849350
- Gr64c (Gustatory receptor 64c): (adult stage, in situ reporter) PMID:24849350
- Gr64e (Gustatory receptor 64e): (adult stage, in situ reporter) PMID:24849350
- Gr64f (Gustatory receptor 64f): (adult stage, in situ reporter) PMID:24849350
- Ir56b (Ionotropic receptor 56b): (adult stage, in situ reporter) PMID:25123314
